Set: ST7-OT4
Species: Homo sapiens
Database: Enrichr library lncHUB lncRNA Co-Expression
Set type: genes whose expression correlates most with the named gene across public RNA-seq samples
Resource: https://amp.pharm.mssm.edu/lnchub/

Genes (100):
- OR6A2 (olfactory receptor family 6 subfamily A member 2)
- ZNF460 (zinc finger protein 460)
- ELOA2 (elongin A2)
- NOTCH2NLA (notch 2 N-terminal like A)
- ZNF852 (zinc finger protein 852)
- POU5F2 (POU domain class 5, transcription factor 2)
- H2BC11 (H2B clustered histone 11)
- WDR27 (WD repeat domain 27)
- H4C5 (H4 clustered histone 5)
- ATAD2B (ATPase family AAA domain containing 2B)
- ZNF124 (zinc finger protein 124)
- MTX3 (metaxin 3)
- AGO3 (argonaute RISC catalytic component 3)
- MARCOL (MARCO like)
- CLDN20 (claudin 20)
- TYW5 (tRNA-yW synthesizing protein 5)
- CCN4 (cellular communication network factor 4)
- TAS2R13 (taste 2 receptor member 13)
- ZNF286A (zinc finger protein 286A)
- ZNF451 (zinc finger protein 451)
- OR8B4 (olfactory receptor family 8 subfamily B member 4)
- FAT3 (FAT atypical cadherin 3)
- ZNF236 (zinc finger protein 236)
- ZNF805 (zinc finger protein 805)
- OR8D2 (olfactory receptor family 8 subfamily D member 2)
- ODAD2 (outer dynein arm docking complex subunit 2)
- GJA9 (gap junction protein alpha 9)
- H4C2 (H4 clustered histone 2)
- TEX47 (testis expressed 47)
- ELOA3P (elongin A3, pseudogene)
- TAS2R30 (taste 2 receptor member 30)
- IGSF10 (immunoglobulin superfamily member 10)
- MMP16 (matrix metallopeptidase 16)
- OR10D3 (olfactory receptor family 10 subfamily D member 3)
- AGO2 (argonaute RISC catalytic component 2)
- H2AC14 (H2A clustered histone 14)
- EBLN2 (endogenous Bornavirus like nucleoprotein 2)
- IL17RD (interleukin 17 receptor D)
- AKAP13 (A-kinase anchoring protein 13)
- GCNT7 (glucosaminyl (N-acetyl) transferase family member 7)
- BRWD1 (bromodomain and WD repeat domain containing 1)
- KIAA1328 (KIAA1328)
- ZBED4 (zinc finger BED-type containing 4)
- ASB18 (ankyrin repeat and SOCS box containing 18)
- MGA (MAX dimerization protein MGA)
- TAS2R20 (taste 2 receptor member 20)
- H2BC7 (H2B clustered histone 7)
- PRSS48 (serine protease 48)
- ELOA3BP (elongin A3 family member B, pseudogene)
- WDPCP (WD repeat containing planar cell polarity effector)
- RGPD6 (RANBP2 like and GRIP domain containing 6)
- H4C1 (H4 clustered histone 1)
- H2BC18 (H2B clustered histone 18)
- ZNF717 (zinc finger protein 717)
- FBXL13 (F-box and leucine rich repeat protein 13)
- RBM15 (RNA binding motif protein 15)
- ALMS1 (ALMS1 centrosome and basal body associated protein)
- H2BC14 (H2B clustered histone 14)
- MBD5 (methyl-CpG binding domain protein 5)
- TAS2R46 (taste 2 receptor member 46)
- ZFHX4 (zinc finger homeobox 4)
- ZNF407 (zinc finger protein 407)
- H2BC13 (H2B clustered histone 13)
- SLC9C1 (solute carrier family 9 member C1)
- CCDC144NL (CCDC144A N-terminal like (pseudogene))
- ZNF81 (zinc finger protein 81)
- PIGL (phosphatidylinositol glycan anchor biosynthesis class L)
- CCDC144A (coiled-coil domain containing 144A)
- RC3H1 (ring finger and CCCH-type domains 1)
- BIRC6 (baculoviral IAP repeat containing 6)
- TAS2R39 (taste 2 receptor member 39)
- TAS2R19 (taste 2 receptor member 19)
- ST7 (suppression of tumorigenicity 7)
- WDR73 (WD repeat domain 73)
- H3C4 (H3 clustered histone 4)
- HELZ (helicase with zinc finger)
- OCLM
- DCHS2 (dachsous cadherin-related 2)
- ADAMTS9 (ADAM metallopeptidase with thrombospondin type 1 motif 9)
- CDR1 (cerebellar degeneration related 1)
- VPS13B (vacuolar protein sorting 13 homolog B)
- FAT4 (FAT atypical cadherin 4)
- ANKRD61 (ankyrin repeat domain 61)
- ARID2 (AT-rich interaction domain 2)
- RAD54L2 (RAD54 like 2)
- MTRNR2L8 (MT-RNR2 like 8 (pseudogene))
- TSHZ2 (teashirt zinc finger homeobox 2)
- OR8B8 (olfactory receptor family 8 subfamily B member 8)
- ZNF462 (zinc finger protein 462)
- ELOA3DP (elongin A3 family member D, pseudogene)
- TAS2R43 (taste 2 receptor member 43)
- OR2D2 (olfactory receptor family 2 subfamily D member 2)
- H2BC17 (H2B clustered histone 17)
- TAS2R50 (taste 2 receptor member 50)
- SPDYE5 (speedy/RINGO cell cycle regulator family member E5)
- TAS2R31 (taste 2 receptor member 31)
- SHPRH (SNF2 histone linker PHD RING helicase)
- SPDYE1 (speedy/RINGO cell cycle regulator family member E1)
- GPR52 (G protein-coupled receptor 52)
- ZBED6 (zinc finger BED-type containing 6)
